Organism: Mus musculus
Source: miEAA, GO Annotations indirect mature

microRNAs (3):
mmu-miR-335-3p mmu-miR-690 mmu-miR-7b-5p

microRNA set: positive regulation of tubulin deacetylation (GO:0090044)
